Organism: Homo sapiens
Source: Harmonizome dataset GeneRIF Biological Term Annotations
Set type: biological term
Association: gene-biological term associations from literature-supported statements describing functions of genes
Measurement: association by literature curation

Genes (147):
- CKAP4 (cytoskeleton associated protein 4)
- CDKN1B (cyclin dependent kinase inhibitor 1B)
- PKD1 (polycystin 1, transient receptor potential channel interacting)
- BRAF (B-Raf proto-oncogene, serine/threonine kinase)
- TYMP (thymidine phosphorylase)
- DOCK8 (dedicator of cytokinesis 8)
- AQP5 (aquaporin 5)
- PRPF19 (pre-mRNA processing factor 19)
- TNFSF10 (TNF superfamily member 10)
- WWTR1 (WW domain containing transcription regulator 1)
- WASHC1 (WASH complex subunit 1)
- EGFR (epidermal growth factor receptor)
- MYH9 (myosin heavy chain 9)
- LIN28B (lin-28 RNA binding posttranscriptional regulator B)
- APOB (apolipoprotein B)
- EWSR1 (EWS RNA binding protein 1)
- MAPT (microtubule associated protein tau)
- MAPK1 (mitogen-activated protein kinase 1)
- SLCO5A1 (solute carrier organic anion transporter family member 5A1)
- DBN1 (drebrin 1)
- NPM1 (nucleophosmin 1)
- WAS (WASP actin nucleation promoting factor)
- P2RX4 (purinergic receptor P2X 4)
- RDX (radixin)
- HBB (hemoglobin subunit beta)
- VIP (vasoactive intestinal peptide)
- RHOC (ras homolog family member C)
- CD99 (CD99 molecule (Xg blood group))
- EMD (emerin)
- RUNX1 (RUNX family transcription factor 1)
- AHSP (alpha hemoglobin stabilizing protein)
- SELENOS (selenoprotein S)
- AFAP1L1 (actin filament associated protein 1 like 1)
- CHD4 (chromodomain helicase DNA binding protein 4)
- GNAQ (G protein subunit alpha q)
- PLEKHG2 (pleckstrin homology and RhoGEF domain containing G2)
- SNX33 (sorting nexin 33)
- ACTR2 (actin related protein 2)
- MYO1B (myosin IB)
- PAEP (progestagen associated endometrial protein)
- TNF (tumor necrosis factor)
- GSN (gelsolin)
- NME2 (NME/NM23 nucleoside diphosphate kinase 2)
- MSH2 (mutS homolog 2)
- GIT1 (GIT ArfGAP 1)
- SEC14L2 (SEC14 like lipid binding 2)
- HDAC1 (histone deacetylase 1)
- GFI1B (growth factor independent 1B transcriptional repressor)
- ACTR3 (actin related protein 3)
- KLRK1 (killer cell lectin like receptor K1)
- MIR375 (microRNA 375)
- EZR (ezrin)
- APOH (apolipoprotein H)
- VHL (von Hippel-Lindau tumor suppressor)
- PEX5 (peroxisomal biogenesis factor 5)
- AMOT (angiomotin)
- KRAS (KRas proto-oncogene, GTPase)
- MIS12 (MIS12 kinetochore complex component)
- TNC (tenascin C)
- TPM3 (tropomyosin 3)
- PAK2 (p21 (RAC1) activated kinase 2)
- FGFR1 (fibroblast growth factor receptor 1)
- SERPINA1 (serpin family A member 1)
- ROCK1 (Rho associated coiled-coil containing protein kinase 1)
- SAMM50 (SAMM50 sorting and assembly machinery component)
- YAP1 (Yes1 associated transcriptional regulator)
- MTOR (mechanistic target of rapamycin kinase)
- IGFBP5 (insulin like growth factor binding protein 5)
- ESR1 (estrogen receptor 1)
- FIS1 (fission, mitochondrial 1)
- PDIA3 (protein disulfide isomerase family A member 3)
- AQP4 (aquaporin 4)
- TMOD3 (tropomodulin 3)
- RRAS (RAS related)
- YY1AP1 (YY1 associated protein 1)
- AKT1 (AKT serine/threonine kinase 1)
- JAK2 (Janus kinase 2)
- OC90 (otoconin 90)
- CD34 (CD34 molecule)
- MYO18A (myosin XVIIIA)
- CRB1 (crumbs cell polarity complex component 1)
- PAK1 (p21 (RAC1) activated kinase 1)
- SYNE3 (spectrin repeat containing nuclear envelope family member 3)
- IDO1 (indoleamine 2,3-dioxygenase 1)
- STC1 (stanniocalcin 1)
- MMP14 (matrix metallopeptidase 14)
- RHOA (ras homolog family member A)
- TEK (TEK receptor tyrosine kinase)
- APOBEC3G (apolipoprotein B mRNA editing enzyme catalytic subunit 3G)
- WNT1 (Wnt family member 1)
- HRAS (HRas proto-oncogene, GTPase)
- TBXA2R (thromboxane A2 receptor)
- PTK7 (protein tyrosine kinase 7 (inactive))
- MYH10 (myosin heavy chain 10)
- RREB1 (ras responsive element binding protein 1)
- PRTN3 (proteinase 3)
- ALK (ALK receptor tyrosine kinase)
- POLA1 (DNA polymerase alpha 1, catalytic subunit)
- GOLPH3 (golgi phosphoprotein 3)
- COL2A1 (collagen type II alpha 1 chain)
- ETV6 (ETS variant transcription factor 6)
- ARHGAP18 (Rho GTPase activating protein 18)
- CLU (clusterin)
- FBL (fibrillarin rRNA 2'-O-methyltransferase)
- FMNL2 (formin like 2)
- MGMT (O-6-methylguanine-DNA methyltransferase)
- FASLG (Fas ligand)
- P2RY1 (purinergic receptor P2Y1)
- VWF (von Willebrand factor)
- APP (amyloid beta precursor protein)
- CASP8 (caspase 8)
- F2RL1 (F2R like trypsin receptor 1)
- KRT9 (keratin 9)
- LRP6 (LDL receptor related protein 6)
- TRPC1 (transient receptor potential cation channel subfamily C member 1)
- PIK3CA (phosphatidylinositol-4,5-bisphosphate 3-kinase catalytic subunit alpha)
- ICAM1 (intercellular adhesion molecule 1)
- KIR2DL4 (killer cell immunoglobulin like receptor, two Ig domains and long cytoplasmic tail 4)
- OXT (oxytocin/neurophysin I prepropeptide)
- RAC1 (Rac family small GTPase 1)
- KAZN (kazrin, periplakin interacting protein)
- MCL1 (MCL1 apoptosis regulator, BCL2 family member)
- ROCK2 (Rho associated coiled-coil containing protein kinase 2)
- LIMS2 (LIM zinc finger domain containing 2)
- PRF1 (perforin 1)
- KIRREL1 (kirre like nephrin family adhesion molecule 1)
- OTOL1 (otolin 1)
- TP53 (tumor protein p53)
- NF2 (NF2, moesin-ezrin-radixin like (MERLIN) tumor suppressor)
- MSN (moesin)
- FERMT1 (FERM domain containing kindlin 1)
- FRZB (frizzled related protein)
- ILK (integrin linked kinase)
- STK10 (serine/threonine kinase 10)
- ADAMTS13 (ADAM metallopeptidase with thrombospondin type 1 motif 13)
- RCOR1 (REST corepressor 1)
- S100A4 (S100 calcium binding protein A4)
- PTK2 (protein tyrosine kinase 2)
- NEDD9 (neural precursor cell expressed, developmentally down-regulated 9)
- KDM1A (lysine demethylase 1A)
- P2RY12 (purinergic receptor P2Y12)
- CDH2 (cadherin 2)
- CTTN (cortactin)
- ADCYAP1R1 (ADCYAP receptor type I)
- FN1 (fibronectin 1)
- CACNA1A (calcium voltage-gated channel subunit alpha1 A)
- CDH1 (cadherin 1)

Gene set: shape
